DRD4
Homo sapiens, Harmonizome dataset Pathway Commons Protein-Protein Interactions

dopamine receptor D4. This gene encodes the D4 subtype of the dopamine receptor. The D4 subtype is a G-protein coupled receptor which inhibits adenylyl cyclase. It is a target for drugs which treat schizophrenia and Parkinson disease. Mutations in this gene have been associated with various behavioral phenotypes, including autonomic nervous system dysfunction, attention deficit/hyperactivity disorder, and the personality trait of novelty seeking. This gene contains a polymorphic number (2-10 copies) of tandem 48 nt repeats; the sequence shown contains four repeats. [provided by RefSeq, Jul 2008] (NCBI Entrez Gene Database, 1815)

Link: http://www.ncbi.nlm.nih.gov/gene/1815
Set type: interacting protein
Association: protein-protein associations from low-throughput or high-throughput protein-protein interaction data
Measurement: association by data aggregation

Genes (21):
ADRA1B, ADRB1, ARRB2, CLIC6, GABRA1, GRB2, GRK1, GRK2, GRK3, GRK4, GRK5, GRK6, GRK7, KCNJ3, KCNJ5, KCNJ9, KLHL12, NCK1, SRC, STUB1, UBC
